Cholangiocyte, Bile duct
Homo sapiens, CellMarker 2.0

Cell Ontology: CL:1000488
Papers: Hepatobiliary acid-base homeostasis: Insights from analogous secretory epithelia. Journal of hepatology 2020 (PMID 33342564) | Hepatobiliary acid-base homeostasis: Insights from analogous secretory epithelia. Bioorganic chemistry 2020 (PMID 33342565) | Hepatobiliary acid-base homeostasis: Insights from analogous secretory epithelia. Bioorganic chemistry 2020 (PMID 33342566) | Bile-Derived Organoids From Patients With Primary Sclerosing Cholangitis Recapitulate Their Inflammatory Immune Profile. Hepatology (Baltimore, Md.) 2019 (PMID 30561836)
Tissue: Bile duct
Condition: normal

Marker genes (10):
- Cytokeratin 19: experiment (PMID 30561836)
- KRT19 (keratin 19): experiment (PMID 30561836); review (PMID 33342565)
- Gamma glutamyl transferase: experiment (PMID 30561836)
- Anion exchanger 2: experiment (PMID 30561836)
- Cystic fibrosis transmembrane conductance regulator: experiment (PMID 30561836)
- CFTR (CF transmembrane conductance regulator): review (PMID 33342566)
- SOX9 (SRY-box transcription factor 9): experiment (PMID 30561836)
- KRT7 (keratin 7): experiment (PMID 30561836)
- Epithelial cellular adhesion molecule: experiment (PMID 30561836)
- EPCAM (epithelial cell adhesion molecule): experiment (PMID 30561836)
